Organism: Caenorhabditis elegans
Source: WormBase phenotype annotations

Genes whose perturbation gives this phenotype (84):
- acs-1 (Medium-chain acyl-CoA ligase ACSF2, mitochondrial): (RNAi) WBPaper00038381
- act-4 (Actin;Actin-4): (RNAi) WBPaper00038381
- ani-2 (Anillin-like protein 2): (RNAi) WBPaper00038381
- arp-11 (Actin-related protein 10): (RNAi) WBPaper00038381
- asb-1 (ATP synthase F(0) complex subunit B1, mitochondrial): (RNAi) WBPaper00038381
- atln-1 (GB1/RHD3-type G domain-containing protein): (RNAi) WBPaper00038381
- bcas-2 (Pre-mRNA-splicing factor SPF27): (RNAi) WBPaper00038381
- bud-13 (BUD13 homolog): (RNAi) WBPaper00038381
- C47G2.3 (Mitochondrial import inner membrane translocase subunit tim-22): (RNAi) WBPaper00038381
- C49A9.9 (FHA domain-containing protein): (RNAi) WBPaper00038381
- cdk-1 (Cyclin-dependent kinase 1): (RNAi) WBPaper00038381
- copb-2 (putative coatomer subunit beta'): (RNAi) WBPaper00038381
- copd-1 (putative coatomer subunit delta): (RNAi) WBPaper00038381
- csn-6 (COP9 signalosome complex subunit 6): (RNAi) WBPaper00038381
- cyk-4 (Rac GTPase-activating protein 1): (RNAi) WBPaper00038381
- cyk-7 (Cytokinesis defective protein 7): (RNAi) WBPaper00038381
- dhc-1 (Dynein heavy chain, cytoplasmic): (RNAi) WBPaper00038381
- dut-1 (dUTP diphosphatase): (RNAi) WBPaper00038381
- dvc-1 (DNA-dependent metalloprotease dvc-1): (RNAi) WBPaper00038381
- dyn-1 (Dynamin): (RNAi) WBPaper00038381
- E02H9.3 (Peptidase M23): (RNAi) WBPaper00038381
- ect-2 (Protein ECT2): (RNAi) WBPaper00038381
- eef-2 (Elongation factor 2): (RNAi) WBPaper00038381
- egg-3 (Protein tyrosine phosphatase-like protein egg-3): (RNAi) WBPaper00038381
- egg-4 (Inactive protein-tyrosine phosphatase egg-4): (RNAi) WBPaper00038381
- egg-5 (Inactive protein-tyrosine phosphatase egg-5): (RNAi) WBPaper00038381
- eif-3.D (Eukaryotic translation initiation factor 3 subunit D): (RNAi) WBPaper00038381
- evl-20 (ADP-ribosylation factor-like protein 2): (RNAi) WBPaper00038381
- F21D5.7 (Signal recognition particle 54 kDa protein): (RNAi) WBPaper00038381
- F38A1.8 (SRP54-type proteins GTP-binding domain-containing protein): (RNAi) WBPaper00038381
- fasn-1 (Fatty acid synthase): (RNAi) WBPaper00038381
- fbxa-215 (F-box domain-containing protein): (RNAi) WBPaper00038381
- gna-2 (glucosamine-phosphate N-acetyltransferase): (RNAi) WBPaper00038381
- hmgs-1 (Hydroxymethylglutaryl-CoA synthase): (RNAi) WBPaper00038381
- hsp-90 (Heat shock protein 90): (RNAi) WBPaper00038381
- hst-1 (Heparan sulfate N-sulfotransferase 1): (RNAi) WBPaper00038381
- ify-1 (Securin-like protein): (RNAi) WBPaper00038381
- ints-4 (Integrator complex subunit 4/Protein SIEL C-terminal Ig-like domain-containing protein): (RNAi) WBPaper00038381
- itr-1 (Inositol 1,4,5-trisphosphate receptor itr-1): (RNAi) WBPaper00038381
- kars-1 (Lysine--tRNA ligase): (RNAi) WBPaper00038381
- let-502 (Rho-associated protein kinase let-502): (RNAi) WBPaper00038381
- let-526 (ARID domain-containing protein): (RNAi) WBPaper00038381
- let-765 (Protein strawberry notch homolog): (RNAi) WBPaper00038381
- lin-45 (Raf homolog serine/threonine-protein kinase): (RNAi) WBPaper00038381
- mdt-17 (Mediator of RNA polymerase II transcription subunit 17): (RNAi) WBPaper00038381
- mek-2 (Dual specificity mitogen-activated protein kinase kinase mek-2): (RNAi) WBPaper00038381
- mpk-1 (Mitogen-activated protein kinase mpk-1): (RNAi) WBPaper00038381
- nmy-2 (Myosin-11): (RNAi) WBPaper00038381
- noah-2 (PAN domain protein): (RNAi) WBPaper00038381
- oma-1 (CCCH-type zinc finger protein oma-1): (RNAi) WBPaper00038381
- osgn-1 (FAD/NAD(P)-binding domain-containing protein;Oxidative stress induced growth inhibitor homolog osgn-1;Pyr_redox_2 domain-containing protein): (RNAi) WBPaper00038381
- ostb-1 (Dolichyl-diphosphooligosaccharide--protein glycosyltransferase 48 kDa subunit): (RNAi) WBPaper00038381
- ostd-1 (Dolichyl-diphosphooligosaccharide--protein glycosyltransferase subunit 2): (RNAi) WBPaper00038381
- pab-1 (Polyadenylate-binding protein): (RNAi) WBPaper00038381
- pcf-11 (CID domain-containing protein;Polyadenylation and cleavage factor homolog 11): (RNAi) WBPaper00038381
- perm-1 (Epimerase domain-containing protein): (RNAi) WBPaper00038381
- pes-8 (Patterned Expression Site): (RNAi) WBPaper00038381
- prp-19 (Pre-mRNA-processing factor 19): (RNAi) WBPaper00038381
- prp-38 (Pre-mRNA-splicing factor 38): (RNAi) WBPaper00038381
- ptc-1 (Protein patched homolog 1;SSD domain-containing protein): (RNAi) WBPaper00038381
- rab-11.1 (Ras-related protein rab-11.1): (RNAi) WBPaper00038381
- rho-1 (Ras-like GTP-binding protein rhoA): (RNAi) WBPaper00038381
- rog-1 (IRS-type PTB domain-containing protein): (RNAi) WBPaper00038381
- rpb-11 (putative DNA-directed RNA polymerase II subunit RPB11): (RNAi) WBPaper00038381
- rpc-2 (DNA-directed RNA polymerase subunit beta): (RNAi) WBPaper00038381
- rpsa-1 (Small ribosomal subunit protein uS2): (RNAi) WBPaper00038381
- sec-16A.1 (Protein transport protein sec-16A.1): (RNAi) WBPaper00038381
- sec-23 (Protein transport protein SEC23): (RNAi) WBPaper00038381
- sna-3 (NADAR domain-containing protein): (RNAi) WBPaper00038381
- snap-29 (Soluble NSF attachment protein 29): (RNAi) WBPaper00038381
- spcs-3 (Signal peptidase complex subunit 3): (RNAi) WBPaper00038381
- srpa-68 (Signal recognition particle subunit SRP68): (RNAi) WBPaper00038381
- syf-1 (Pre-mRNA-splicing factor SYF1): (RNAi) WBPaper00038381
- T02H6.3 (BgtE-): (RNAi) WBPaper00038381
- T11G6.5 (DBH-like monooxygenase protein 1;SET domain-containing protein): (RNAi) WBPaper00038381
- T26G10.1 (Putative ATP-dependent RNA helicase T26G10.1): (RNAi) WBPaper00038381
- tads-1 (Replication termination factor 2): (RNAi) WBPaper00038381
- tat-5 (Phospholipid-transporting ATPase;putative phospholipid-transporting ATPase tat-5): (RNAi) WBPaper00038381
- tba-1 (Tubulin alpha chain): (RNAi) WBPaper00038381
- tkr-3 (G-protein coupled receptors family 1 profile domain-containing protein): (RNAi) WBPaper00038381
- uaf-2 (RNA-binding protein;Splicing factor U2AF 35 kDa subunit): (RNAi) WBPaper00038381
- unc-45 (UNC-45/Cro1/She4 central domain-containing protein): (RNAi) WBPaper00038381
- Y32G9B.1 (DUF148 domain-containing protein;Ntox28 domain-containing protein;STI1 domain-containing protein): (RNAi) WBPaper00038381
- Y54H5A.2 (Protein HGH1 homolog): (RNAi) WBPaper00038381

Phenotype: germ cell partition morphology variant
Any variation in the form or composition of the compartment partitions in the germline of females/hermaphrodites that exist when nuclei are still connected to a common cytoplasm (rachis), compared to control animals.
Identifier: WBPhenotype:0001977
Parent terms: is a germ cell compartment morphology variant
Child terms with annotated genes: germ cell partition absent (10)
